Organism: Homo sapiens
Source: miEAA, GO Annotations indirect mature

microRNAs (50):
hsa-let-7b-5p, hsa-miR-100-5p, hsa-miR-103a-3p, hsa-miR-1207-5p, hsa-miR-16-5p, hsa-miR-1827, hsa-miR-1913, hsa-miR-196a-5p, hsa-miR-23b-3p, hsa-miR-2682-5p, hsa-miR-3151-5p, hsa-miR-324-3p, hsa-miR-328-3p, hsa-miR-331-3p, hsa-miR-339-5p, hsa-miR-34a-5p, hsa-miR-34b-5p, hsa-miR-34c-5p, hsa-miR-4421, hsa-miR-4446-3p, hsa-miR-4447, hsa-miR-4472, hsa-miR-449a, hsa-miR-449b-5p, hsa-miR-449c-5p,
hsa-miR-4720-3p, hsa-miR-4763-3p, hsa-miR-484, hsa-miR-486-3p, hsa-miR-491-5p, hsa-miR-551b-3p, hsa-miR-5587-3p, hsa-miR-5693, hsa-miR-5699-3p, hsa-miR-6132, hsa-miR-6721-5p, hsa-miR-6742-5p, hsa-miR-6748-3p, hsa-miR-6762-3p, hsa-miR-6773-3p, hsa-miR-6796-3p, hsa-miR-6796-5p, hsa-miR-6829-5p, hsa-miR-6836-5p, hsa-miR-6860, hsa-miR-6879-3p, hsa-miR-6882-3p, hsa-miR-92a-3p, hsa-miR-99a-3p, hsa-miR-99b-3p

microRNA set: microtubule sliding (GO:0051012)
